Organism: Homo sapiens
Source: Harmonizome dataset TISSUES Text-mining Tissue Protein Expression Evidence Scores
Set type: tissue
Association: protein-tissue associations from automated text-mining of biomedical literature
Measurement: association by text-mining

Genes (165):
BAX, CASP3, SOD2, PNLIP, CAT, TTC1, GPX5, GPX4, GPX1, MAP2K1, CASP9, PTGS2, GSTA3, GSTA2, GSTA4, BCL2L1, AKT1, GSTA1, ANXA5, TNF, ALPG, ALPL, ALPP, PARP1, ALOX5,
RB1, GSR, CASP8, CACNA1B, TP53, DNAJC7, CCNB1, MCM8, MLX, RNASE3, MECR, MGAM, FASN, RHAG, TYR, CCND1, EN1, HSPA4, NFKBIA, STAT3, ESR1, ACHE, INS, ERCC1, CYP1A2,
GOT1, TLE2, MMP9, GOT2, TMEM131, CDK1, HMOX1, IL6, SLC4A4, MATK, ARSH, BCL2, JUN, PACSIN2, MMP1, MPO, ARAF, RAD51, BCL2L10, IL1B, PPARG, CREB3L3, BIRC5, PCNA, IL13RA1,
ZNF224, ABCB1, ALB, MAPK3, CCDC27, RIOX2, CPA4, PHB2, CSN1S1, AIFM1, RPS16, PPIG, CDC25C, FOXG1, CPA2, ZAN, AKR1B1, VEGFA, FDFT1, DERL1, CREB1, ENDOG, KNG1, CYP2E1, FKBP3,
LGALS4, BIRC3, WWP1, RTN1, BCL2L2, APAF1, TNFSF10, BCHE, PDLIM1, WEE1, CYP2D7, ZNF347, ELANE, MMP2, CYP2D6, CHRM2, DIABLO, NAA50, SERPINB5, MMP14, AK5, RAD9A, SLC51A, LEMD3, CPA1,
ODC1, RUNX2, KLF15, AOX1, DECR1, MAU2, DAXX, CYP2C19, CDK2, TNFRSF10B, TLR4, DNAH8, HADHA, APEH, TYMP, PDZD4, RBBP9, CDC27, NDUFB8, GSTM2, ATF6, CYP2C9, AXIN1, CYP3A4, FOXO1,
COPS2, CARD17P, GCLC, TYK2, SHD, MRPS7, NOS2, ALDOC, CASP2, TGFB1, HLA-DMA, ALDOB, MTOR, TLE1, HAX1

Gene set: rhizome
A somewhat elongate usually horizontal subterranean plant stem that is often thickened by deposits of reserve food material, produces shoots above and roots below, and is distinguished from a true root in possessing buds, nodes, and usually scalelike leaves. (BRENDA Tissue and Enzyme Source Ontology, BTO_0001181)
